intermediate stratum of r10BM
Mus musculus, Enrichr library Allen Brain Atlas

Set type: genes expressed above or below the brain average in a brain structure
Resource: http://www.brain-map.org/

Up-regulated or higher (301):
Abca4, Abca7, Abcb11, Abcc2, Abhd11, Abtb2, Acot8, Adam19, Adamts16, Adm, Agbl1, Agpat3, Aif1, Alox12, Anln, Ano2, Apol6, Aqr, Arg1, Art3, Aspn, Atp2c2, Atpsckmt, Bach2, Baz2b,
Bbs10, Bdkrb2, Bpnt2, Brdt, Btbd1, Btf3l4, Btk, C16ORF13, C1ORF53, C2cd2, C3ORF30, C3ORF52, C5ar1, C5ORF45, Calcb, Caskin2, Casp8ap2, Cass4, Cast, Cckar, Cct8, Cdc14a, Cdkn2b, Cenpp, Cep57,
Chodl, Cimap1a, Cndp1, Cnga4, Cnih3, Cnot6l, Cop1, Cradd, Creb3l1, Crh, Cst11, Cstb, Ctdspl, Ctf1, Ctsw, Cyp26b1, Dcn, Ddx39a, Dnajb7, Dnajc3, Dpysl4, Drc10, Ecsit, Edil3, Efhd1,
Eif4enif1, Elf4, Entrep1, Ercc8, Esyt1, Etaa1, Etv3, Evx2, Extl3, Fam170a, Fam170b, Fam76b, Fgb, Fgf13, Fgf15, Fgf20, Fggy, Fktn, Folr2, Foxi1, Frrs1, Frs3, Fut4, G6pdx, Gab1,
Galnt12, Gbx2, Gcnt2, Gcnt3, Gemin4, Gfra3, Gja8, Gjb1, Gjd2, Gpsm3, Grin3b, H1f8, H3c8, Hars2, Hax1, Hcrtr2, Hdac9, Hes6, Hlx, Hmgcs2, Hoxb13, Hoxd4, Hscb, Hspb1, Iho1,
Ikzf1, Il17rc, Il20, Il20ra, Insig1, Itga11, Itga3, Itpr3, Jkamp, Kank2, Kcng1, Klhl15, Krt32, Lamp1, Layn, Letmd1, Lgals1, Lgsn, Lhx5, Lmo2, Lrrc8e, Lrriq4, Lsm14b, Lsm6, Ly75,
Maml3, Mast4, Mcm3, Mdc1, Mdk, Med8, Mettl22, Mki67, Mlxipl, Mob3b, Mpz, Mpzl2, Mr1, Mrpl32, Mrpl46, Msh6, Mtap, Mtbp, Mtf2, Myb, Myom2, Ncoa4, Ndufaf1, Nek9, Nfatc2ip,
Nfe2l2, Nfkbie, Nipal4, Nlrp2, Noc3l, Myc, Nox1, Npc1l1, Nsmce1, Nubpl, Ocm, Or6s1, Osgin1, P2ry10, Palb2, Pde4b, Pdk3, Pdlim2, Pglyrp1, Pigl, Pigw, Pla2g10, Pla2g4a, Plk1, Plxna3,
Pnpla7, Pou2f1, Pou4f1, Ppp1r7, Prdm9, Prr23a1, Ptar1, Ptpn18, Ptprcap, Ptprt, Ptx4, Pycr3, Rabl3, Rassf2, Rbm3, Reep5, Rims4, Rnf20, Rph3al, Runx1, Ryk, Ryr3, Sack1h, Samd3, Scube2,
Sdr16c5, Sec16b, Selenov, Sema3c, Sema4a, Sema4c, Sephs1, Setbp1, Sfmbt2, Sfn, Sfrp1, Sfrp2, Sgk2, Sh3bgrl2, Shh, Shq1, Sinhcaf, Slc10a6, Slc12a7, Slc12a8, Slc16a10, Slc18a3, Slc22a13, Slc25a31, Slc25a35,
Slc26a5, Slc35b2, Slc5a7, SLCO6A1, Snx22, Spesp1, Sprr1a, Sprr3, Srprb, Sspo, Stat5a, Stil, Suv39h2, Syt8, Taf13, Taf1d, Tbc1d8b, Tcfl5, Tex28, Tinag, Tiparp, Tjp1, Tm6sf1, Tmem114, Tmem160,
Tns2, Top2a, Tph2, Traf5, Troap, Tsga13, Tshb, Tssc4, Ttc34, Ttll12, Ttll9, Ube2g2, Ubqlnl, Unc13c, Utp6, Uts2, Wee2, Wnt2b, Wnt8b, Xcl1, Zfand5, Zfp474, Zfp503, Zfp750, ZNF408,
Znrd2

Down-regulated or lower (300):
Acad8 Adipoq Adra2c Aebp2 Agrp Aldh7a1 Ambp Ankrd53 Antxr2 Apoh Appl1 Arfgap1 Arhgap9 Arhgef5 Arid4a Armc1 Armcx6 Arsk Asgr2 Atat1 Atcay Atp6v0d1 Atrip Aven Azgp1
B9d2 Bbs9 Bcl7a Blk Bri3bp Brwd3 C11ORF54 C14ORF79 C16ORF70 C18ORF25 C19ORF70 C21ORF2 C2cd2l C9ORF135 C9ORF9 Cabp5 Calhm2 Calr Carf Cars1 Cav3 Cavin3 Cbx7 CCDC169-SOHLH2 Ccdc73
Ccdc89 Cd47 Cd84 Cdca2 Cdcp2 Cdk5r2 Cdk5rap3 Cenpe Cenpm CES3 Chl1 Chpf2 Chst1 Chtf8 Cirbp Cmklr2 Col9a2 Copb1 Copz1 Cpox Cps1 Cpt1b Creb3l2 Creb3l4 Csrnp3
Csrp2 Ctps2 Ctu1 Cul1 Cwc27 Cxxc1 Cybb Cyth1 Ddb2 Ddx18 Def8 Derl1 Dgat1 Dhx8 Dmrtb1 Dnaja3 Dph3 Dsn1 Ebf4 Edc4 Eed Ehhadh Eif3e Elk4 Epha5
Erlec1 Etf1 Etv1 Ext2 Ezh1 Fabp7 FAHD2B Fam161b Fbxo21 Fcho1 Fkbp11 Flot1 Fzd7 Fzr1 Gatd1 Gga1 Git2 Gnl3 Gpr39 Gpx8 Gucy2f H4c16 Harbi1 Hcfc2 Hsbp1
Hsd17b12 Hspe1 Hvcn1 Ifit2 Ikbip Il36g Inpp5d Irf2bp1 Jak2 Kcnk16 Kcnk4 Kctd12 Kdm5a KIAA1804 Kif20a Kif3b Kif6 Klf2 Klhdc9 Lamc3 Lbh Lcat Ldb2 Lin37 Lrrc1
Lrrc2 Map3k9 Mapkapk5 Mark3 Matr3 Mboat2 Mccc2 Megf6 Mettl25b Mgat4c Miip Mindy2 Mknk1 Mllt1 Mlph Mmp10 Mmp12 Mnt Mrpl16 Mrpl36 Mrps16 Mta1 Mta2 Myl6b Naa35
Narf Ndufa5 Nfkbiz Nfs1 Nono Nop14 Npb Nt5dc2 Nudt3 Oaf Otos Ovgp1 Pabir1 Papolg Papss2 Parp6 Pdzd8 Per3 Pf4 Phex Phf1 Phtf1 Pik3ip1 Pik3r2 Pkhd1
Pmvk Pola1 Pole Pop1 Ppa2 Ppp1r42 Ppt2 Pramel13 Prcc Prdm11 Prok2 Prom2 Prss58 Psma1 Psmc3ip Psors1c2 Pten Ptges2 Ptpn13 Rab17 Rac1 Rassf10 Rbm12 Rbm8a Rdh16
Rnase1 Rnf145 Rpe Rpl22 Rrh Rsl1d1 Selenom Sema6b Senp6 Septin12 Serpinb11 Sfi1 Sfrp5 Sh2d5 Sh3d19 Slc25a36 Slc26a11 Slc2a1 Slc35e4 Slc9a7 Slco2b1 SLFN12L Smad9 Snx2 Snx30
Sorcs3 Sox9 Srrt Sspn St3gal4 Sult1c2 Suz12 Tacc3 Taf1a Taf8 Tank Tbcb Tbkbp1 Tbpl2 Tdrkh Tent5a Tfeb Tia1 Tktl2 Tmem116 Tmem150a Tmem167b Tmem17 Tmem222 Toe1
Togaram2 Top1mt Trim17 Trim6 Ttc23l Tubgcp5 Txnl4a Uaca Utp23 Vav3 Wdr37 Xpo6 Zbtb8b Zc3h10 Zeb1 Zfand6 Zfp28 Zfp407 Zfp46 Zfp692 Zfr Zgpat Zmym6 ZNF236 ZNF416
